GO term: ventricular cardiac muscle cell development
Species: Macaca mulatta
Database: Gene Ontology annotations
Description: The process whose specific outcome is the progression of a ventricular cardiac muscle cell over time, from its formation to the mature state. Cardiac muscle cells are striated muscle cells that are responsible for heart contraction. The ventricle is the part of the heart that pumps blood out of the organ.
Identifier: GO:0055015
Synonyms: ventricular cardiomyocyte development; ventricular heart muscle cell development
Parent terms: is a cardiac muscle cell development; part of ventricular cardiac muscle cell differentiation
Child terms with annotated genes: ventricular cardiac myofibril assembly (1)
Aspect: biological process
Evidence codes: IEA electronic annotation

Genes annotated directly (3):
- BMP10 (bone morphogenetic protein 10): involved in, IEA
- HEY2 (hes related family bHLH transcription factor with YRPW motif 2): involved in, IEA
- NKX2-6 (NK2 homeobox 6): involved in, IEA

Further genes annotated to more specific terms (1):
PROX1
